Chief cell, Gastric epithelium
Mus musculus, CellMarker 2.0

Papers: GPR30-Expressing Gastric Chief Cells Do Not Dedifferentiate But Are Eliminated via PDK-Dependent Cell Competition During Development of Metaplasia. Gastroenterology 2020 (PMID 32032583)
Tissue: Gastric epithelium
Condition: normal

Marker genes (3):
- Cblif (cobalamin binding intrinsic factor): reported as Gif; experiment (PMID 32032583)
- Gper1 (G protein-coupled estrogen receptor 1): experiment (PMID 32032583)
- Lgr5 (leucine rich repeat containing G protein coupled receptor 5): experiment (PMID 32032583)
